Brain expression cluster 10: Cerebellum - Nucleic acid binding
Homo sapiens, Human Protein Atlas

Genes (343):
ABHD18, ACAD9, ACMSD, ACTR10, ACVR2A, ADAM20, ADAM32, ADAT2, ADSL, ALG9, ANKLE1, ANKRD6, AP2A2, APOL4, ARL17A, AS3MT, ATP5MGL, B4GALNT2, BCL2L15, BCL9, BEST3, BRCC3, BSND, C17orf107, C1orf105,
C2orf15, CA13, CADM1, CALB1, CALCOCO1, CBLB, CBLL2, CCDC110, CCDC38, CCNC, CCNDBP1, CDC14C, CEP295, CFAP298, CHGB, CHIC2, CLEC12A, CLEC4G, CLVS1, CMSS1, CNGA1, COL28A1, COLEC11, CRIPTO3, CST6,
DAB1, DCDC2C, DCP2, DDX27, DGCR6, DISP2, DNAJC24, DNMT3B, DOK7, EEF1AKMT4, EIF1AD, EIF2B2, EIF3L, ELF3, ENSG00000196826, ENSG00000268533, ENSG00000283201, ENSG00000285082, ENSG00000285982, ENSG00000290217, EPM2AIP1, ERVV-1, ESYT3, FAAH2, FABP7,
FAM117B, FAM184A, FAM236B, FAM246C, FANCM, FBXO16, FBXO25, FBXO42, FCMR, FCRLA, FKBP14, FSCN2, GALR3, GARIN2, GCKR, GCNT3, GLRX, GPR135, GPR18, GPR83, GRID2, GRIK2, GSG1L2, GVQW3, H2AC25,
H2BW2, H3C13, HECTD4, HELLS, HESX1, HNRNPA0, HSD17B13, HSD17B2, HSPA1B, HTR2B, IGFBPL1, IL27, IL4, INSM1, INTS8, IP6K2, ITPRIPL1, JADE1, JMJD7, KLB, KLC3, KLHL33, KLLN, KLRG1, LCMT2,
LDAF1, LDHAL6A, LECT2, LHFPL7, LHX4, LMNB1, LMNB2, LPL, LRRC37A3, LRRD1, LSMEM1, MACROH2A2, MAGI1, MAP3K21, MATCAP2, MC1R, MED6, METTL2A, MFSD1, MFSD2B, MMP21, MOV10L1, MSS51, MTFMT, MTNR1A,
MYRFL, N4BP1, NANOGP8, NANP, NBPF15, NCAPG2, NDST3, NFRKB, NHSL2, NISCH, NLGN1, NMUR1, NOVA1, NR4A2, NRDE2, NSD2, NUP88, NUPR2, NYNRIN, OAZ3, OR10AD1, OR10G3, OR10Z1, OR14L1, OR2C3,
OR52I1, OR5B2, OR5T2, OR8G1, PARPBP, PCDHA4, PDE5A, PDXDC1, PKD1L1, PKLR, PLGLB1, PLPP6, PLS1, PM20D2, POF1B, PON1, POU2F2, PPARGC1B, PPIAL4C, PPIAL4G, PPP1R1C, PRCD, PRDM10, PROCA1, PRR16,
PRRT1B, PRSS50, PSG1, PTPN2, PYDC1, QSOX2, RASGEF1C, RBKS, RBM4, RBM4B, RBP5, RCE1, RDM1, REL, REV1, REV3L, RFC3, RFPL3, RFX7, RGPD2, RGS17, RHOF, RHOXF2, RIC3, RIOX1,
RNF225, RTL5, SBK2, SCML4, SEL1L2, SFI1, SHROOM3, SIAH3, SKOR1, SLC22A2, SLC2A14, SLC3A1, SLN, SMYD3, SNIP1, SOX15, SOX4, SP4, SPACA3, SPATA17, SPATA31G1, SS18L1, SSH1, SYCE1L, SYNE1,
SYT4, TAS2R3, TAS2R30, TAS2R4, TAS2R5, TBC1D3D, TBCE, TCP10L, TENT4B, TM4SF20, TMC2, TMC3, TMEM120B, TMPRSS12, TMPRSS4, TMSB15A, TMSB15C, TOP6BL, TOR1B, TP53I11, TRAJ53, TRBV29-1, TRDMT1, TSEN2, TSPAN19,
TSPAN32, TTC19, TUT4, UBXN7, UGT2B17, USH1G, USP24, VN1R1, WDR25, XDH, XKR6, XKR7, XYLB, ZBTB46, ZDHHC13, ZFAND1, ZFP90, ZKSCAN3, ZNF134, ZNF141, ZNF250, ZNF251, ZNF254, ZNF284, ZNF320,
ZNF331, ZNF334, ZNF33B, ZNF34, ZNF382, ZNF43, ZNF454, ZNF461, ZNF492, ZNF493, ZNF502, ZNF525, ZNF527, ZNF540, ZNF543, ZNF566, ZNF567, ZNF568, ZNF585B, ZNF614, ZNF615, ZNF625, ZNF660, ZNF662, ZNF665,
ZNF669, ZNF714, ZNF724, ZNF726, ZNF749, ZNF773, ZNF780A, ZNF789, ZNF804A, ZNF829, ZNF85, ZNF852, ZNF891, ZNF93, ZNG1A, ZSCAN23, ZSWIM3, ZSWIM5
